Organism: Homo sapiens
Source: miEAA, GO Annotations indirect mature

microRNAs (329):
hsa-miR-6890-3p, hsa-miR-26b-5p, hsa-miR-335-5p, hsa-miR-193a-3p, hsa-miR-3944-5p, hsa-miR-1976, hsa-miR-128-1-5p, hsa-miR-1237-5p, hsa-miR-130b-3p, hsa-miR-504-3p, hsa-miR-7-5p, hsa-miR-323b-3p, hsa-miR-2115-5p, hsa-miR-5003-3p, hsa-miR-9-3p, hsa-miR-205-5p, hsa-miR-3149, hsa-miR-4496, hsa-miR-31-5p, hsa-miR-6507-5p, hsa-miR-378a-3p, hsa-miR-6796-3p, hsa-miR-301b-3p, hsa-miR-183-5p, hsa-miR-548as-3p,
hsa-miR-6785-5p, hsa-miR-586, hsa-miR-1304-3p, hsa-miR-3666, hsa-miR-485-3p, hsa-miR-16-5p, hsa-miR-4789-3p, hsa-miR-143-5p, hsa-miR-582-5p, hsa-miR-487b-5p, hsa-miR-2276-3p, hsa-miR-6787-3p, hsa-miR-6750-5p, hsa-miR-4258, hsa-miR-186-5p, hsa-miR-331-3p, hsa-miR-6760-3p, hsa-miR-4279, hsa-miR-1273h-5p, hsa-miR-122-5p, hsa-miR-548ac, hsa-miR-3692-3p, hsa-miR-5581-3p, hsa-miR-454-3p, hsa-miR-6889-5p,
hsa-miR-619-5p, hsa-miR-4758-5p, hsa-miR-3122, hsa-miR-3913-5p, hsa-miR-3177-5p, hsa-miR-138-1-3p, hsa-miR-516b-5p, hsa-miR-5590-3p, hsa-miR-6778-3p, hsa-miR-1281, hsa-miR-3155b, hsa-miR-429, hsa-miR-30c-2-3p, hsa-miR-539-3p, hsa-miR-4658, hsa-miR-4729, hsa-miR-548g-5p, hsa-miR-181b-5p, hsa-miR-25-3p, hsa-miR-4755-5p, hsa-miR-6747-3p, hsa-miR-34c-5p, hsa-miR-4484, hsa-miR-19a-3p, hsa-miR-369-3p,
hsa-miR-101-3p, hsa-miR-4728-5p, hsa-miR-6790-5p, hsa-miR-8084, hsa-miR-1908-5p, hsa-let-7f-2-3p, hsa-miR-6857-3p, hsa-miR-374b-3p, hsa-miR-5693, hsa-miR-4672, hsa-miR-466, hsa-miR-1185-1-3p, hsa-miR-181d-5p, hsa-miR-320a-3p, hsa-miR-149-3p, hsa-miR-4446-5p, hsa-miR-4778-5p, hsa-miR-3194-3p, hsa-miR-142-5p, hsa-miR-2681-5p, hsa-miR-3689a-3p, hsa-miR-206, hsa-miR-337-3p, hsa-miR-302e, hsa-miR-571,
hsa-miR-6499-3p, hsa-miR-2114-5p, hsa-miR-4436b-5p, hsa-miR-568, hsa-miR-1301-3p, hsa-miR-4638-3p, hsa-miR-582-3p, hsa-miR-4789-5p, hsa-miR-4314, hsa-miR-519a-3p, hsa-miR-6787-5p, hsa-miR-455-3p, hsa-miR-3613-3p, hsa-miR-3135b, hsa-miR-4294, hsa-miR-6504-3p, hsa-miR-1279, hsa-miR-548z, hsa-miR-8066, hsa-miR-302d-3p, hsa-miR-494-3p, hsa-miR-4423-5p, hsa-miR-511-5p, hsa-miR-4795-3p, hsa-miR-302c-3p,
hsa-miR-92a-3p, hsa-miR-7153-3p, hsa-miR-1468-3p, hsa-miR-924, hsa-miR-4438, hsa-miR-548d-3p, hsa-miR-6780a-5p, hsa-miR-135a-3p, hsa-miR-4782-5p, hsa-miR-6883-5p, hsa-miR-3136-5p, hsa-miR-6883-3p, hsa-miR-1206, hsa-miR-6768-3p, hsa-miR-3192-5p, hsa-miR-378f, hsa-miR-484, hsa-miR-520c-3p, hsa-miR-1305, hsa-miR-1-5p, hsa-miR-181c-5p, hsa-miR-378c, hsa-miR-124-3p, hsa-let-7a-3p, hsa-miR-1229-3p,
hsa-miR-9500, hsa-miR-4707-3p, hsa-miR-3133, hsa-miR-519c-3p, hsa-miR-128-2-5p, hsa-miR-3195, hsa-miR-30c-1-3p, hsa-miR-3689c, hsa-miR-6501-5p, hsa-miR-3976, hsa-miR-3613-5p, hsa-miR-372-3p, hsa-miR-324-3p, hsa-miR-6836-3p, hsa-miR-888-3p, hsa-miR-2467-5p, hsa-miR-6793-3p, hsa-miR-3665, hsa-miR-6509-3p, hsa-miR-744-5p, hsa-miR-4526, hsa-miR-378h, hsa-miR-4722-3p, hsa-miR-204-3p, hsa-miR-520b-3p,
hsa-miR-221-3p, hsa-miR-378e, hsa-miR-548f-5p, hsa-miR-510-3p, hsa-miR-5706, hsa-miR-3689b-3p, hsa-miR-6830-3p, hsa-miR-4513, hsa-miR-431-5p, hsa-miR-422a, hsa-miR-4662a-5p, hsa-miR-5007-3p, hsa-miR-548an, hsa-miR-6789-3p, hsa-miR-34b-3p, hsa-miR-6788-5p, hsa-miR-548h-3p, hsa-miR-630, hsa-miR-548x-5p, hsa-miR-301a-3p, hsa-miR-4511, hsa-let-7f-1-3p, hsa-miR-2277-3p, hsa-miR-302b-3p, hsa-miR-218-5p,
hsa-miR-615-3p, hsa-miR-141-5p, hsa-miR-27a-3p, hsa-miR-6870-3p, hsa-miR-6878-5p, hsa-miR-140-5p, hsa-miR-5682, hsa-miR-1322, hsa-miR-8085, hsa-miR-7106-5p, hsa-miR-5047, hsa-miR-520d-3p, hsa-miR-590-3p, hsa-miR-144-3p, hsa-miR-200b-3p, hsa-miR-216a-5p, hsa-miR-200c-3p, hsa-miR-378i, hsa-miR-3121-3p, hsa-miR-3660, hsa-miR-7151-3p, hsa-miR-4522, hsa-miR-1323, hsa-miR-6512-5p, hsa-miR-6777-5p,
hsa-miR-657, hsa-miR-4430, hsa-miR-6822-5p, hsa-miR-202-5p, hsa-miR-27b-5p, hsa-miR-30b-3p, hsa-miR-548aj-5p, hsa-miR-6799-5p, hsa-miR-6722-5p, hsa-miR-491-3p, hsa-miR-585-5p, hsa-miR-548az-5p, hsa-miR-24-3p, hsa-miR-5582-3p, hsa-miR-5582-5p, hsa-miR-4775, hsa-miR-3922-3p, hsa-miR-6779-5p, hsa-miR-519b-3p, hsa-miR-3185, hsa-miR-18a-5p, hsa-miR-769-3p, hsa-miR-19b-3p, hsa-miR-153-5p, hsa-miR-5001-3p,
hsa-miR-3176, hsa-miR-181a-5p, hsa-miR-548o-3p, hsa-miR-663a, hsa-miR-129-5p, hsa-miR-3679-3p, hsa-miR-4735-5p, hsa-miR-1299, hsa-miR-6516-5p, hsa-miR-4643, hsa-miR-3652, hsa-miR-6791-3p, hsa-miR-5689, hsa-miR-4781-3p, hsa-miR-340-5p, hsa-miR-139-3p, hsa-miR-128-3p, hsa-miR-651-3p, hsa-miR-892b, hsa-let-7b-3p, hsa-miR-548bb-3p, hsa-miR-6736-3p, hsa-miR-548aw, hsa-miR-1277-5p, hsa-miR-373-3p,
hsa-miR-6855-3p, hsa-miR-6872-3p, hsa-miR-6829-3p, hsa-miR-6757-5p, hsa-miR-520a-3p, hsa-miR-6506-5p, hsa-miR-5696, hsa-miR-4295, hsa-miR-219a-1-3p, hsa-miR-378d, hsa-miR-338-5p, hsa-miR-4485-5p, hsa-miR-193b-3p, hsa-miR-4646-5p, hsa-miR-4660, hsa-miR-98-3p, hsa-miR-744-3p, hsa-miR-4275, hsa-miR-4439, hsa-miR-302a-3p, hsa-miR-1909-5p, hsa-miR-130a-3p, hsa-miR-1208, hsa-miR-5698, hsa-miR-186-3p,
hsa-miR-548t-5p, hsa-miR-3941, hsa-miR-342-3p, hsa-miR-323a-3p, hsa-miR-93-5p, hsa-miR-5006-3p, hsa-miR-6731-5p, hsa-miR-5588-3p, hsa-miR-6513-5p, hsa-miR-543, hsa-miR-6727-3p, hsa-miR-6840-5p, hsa-let-7c-3p, hsa-miR-454-5p, hsa-miR-378b, hsa-miR-34a-5p, hsa-miR-5584-5p, hsa-miR-197-3p, hsa-miR-219a-2-3p, hsa-miR-3155a, hsa-miR-148a-3p, hsa-miR-520e-3p, hsa-miR-450a-1-3p, hsa-miR-1247-3p, hsa-miR-487a-5p,
hsa-miR-887-5p, hsa-miR-1185-2-3p, hsa-miR-6825-5p, hsa-miR-1238-5p

microRNA set: Ino80 complex (GO:0031011)
